Gene list: Mycobacterium tuberculosis susceptibility to infection by
Species: Homo sapiens
Database: Enrichr library Rare Diseases AutoRIF Gene Lists
Set type: genes associated with a disease
Resource: https://amp.pharm.mssm.edu/geneshot/

Genes (113):
- FAS (Fas cell surface death receptor)
- STAR (steroidogenic acute regulatory protein)
- INHA (inhibin subunit alpha)
- EMB (embigin)
- MAL (mal, T cell differentiation protein (MAL blood group))
- FOXP3 (forkhead box P3)
- MTOR (mechanistic target of rapamycin kinase)
- HLA-DRB1 (major histocompatibility complex, class II, DR beta 1)
- TLR9 (toll like receptor 9)
- CCL5 (C-C motif chemokine ligand 5)
- CD80 (CD80 molecule)
- LIPA (lipase A, lysosomal acid type)
- HP (haptoglobin)
- TST (thiosulfate sulfurtransferase)
- TGFB1 (transforming growth factor beta 1)
- IFNGR1 (interferon gamma receptor 1)
- CD44 (CD44 molecule (IN blood group))
- CYBB (cytochrome b-245 beta chain)
- IRF1 (interferon regulatory factor 1)
- CXCR3 (C-X-C motif chemokine receptor 3)
- NOD2 (nucleotide binding oligomerization domain containing 2)
- TLR1 (toll like receptor 1)
- HLA-DQB1 (major histocompatibility complex, class II, DQ beta 1)
- IL10 (interleukin 10)
- CCR5 (C-C motif chemokine receptor 5)
- PIP (prolactin induced protein)
- DST (dystonin)
- SLC11A1 (solute carrier family 11 member 1)
- IL12A (interleukin 12A)
- SP110 (SP110 nuclear body protein)
- IL12RB1 (interleukin 12 receptor subunit beta 1)
- CXCL5 (C-X-C motif chemokine ligand 5)
- BCR (BCR activator of RhoGEF and GTPase)
- CD209 (CD209 molecule)
- CD28 (CD28 molecule)
- IFNG (interferon gamma)
- CD40 (CD40 molecule)
- CISH (cytokine inducible SH2 containing protein)
- STAT1 (signal transducer and activator of transcription 1)
- CCL3 (C-C motif chemokine ligand 3)
- CD1D (CD1d molecule)
- MPG (N-methylpurine DNA glycosylase)
- IL6 (interleukin 6)
- TNF (tumor necrosis factor)
- TLR2 (toll like receptor 2)
- IL23A (interleukin 23 subunit alpha)
- LTB (lymphotoxin beta)
- TLR6 (toll like receptor 6)
- IL17A (interleukin 17A)
- IL18 (interleukin 18)
- IRF8 (interferon regulatory factor 8)
- APCS (amyloid P component, serum)
- TLR4 (toll like receptor 4)
- LTA4H (leukotriene A4 hydrolase)
- TG (thyroglobulin)
- MBL2 (mannose binding lectin 2)
- STAT4 (signal transducer and activator of transcription 4)
- IL17C (interleukin 17C)
- CCL2 (C-C motif chemokine ligand 2)
- NLRP3 (NLR family pyrin domain containing 3)
- P2RX7 (purinergic receptor P2X 7)
- CD4 (CD4 molecule)
- CXCL1 (C-X-C motif chemokine ligand 1)
- SOCS3 (suppressor of cytokine signaling 3)
- MOK (MOK protein kinase)
- SRC (SRC proto-oncogene, non-receptor tyrosine kinase)
- TAP1 (transporter 1, ATP binding cassette subfamily B member)
- IFNGR2 (interferon gamma receptor 2)
- MARCO (macrophage receptor with collagenous structure)
- TIRAP (TIR domain containing adaptor protein)
- CCL4 (C-C motif chemokine ligand 4)
- CFTR (CF transmembrane conductance regulator)
- IL1B (interleukin 1 beta)
- SRF (serum response factor)
- MR1 (major histocompatibility complex, class I-related)
- CD69 (CD69 molecule)
- IL5 (interleukin 5)
- RELA (RELA proto-oncogene, NF-kB subunit)
- NTM (neurotrimin)
- ICAM1 (intercellular adhesion molecule 1)
- CASP1 (caspase 1)
- MSC (musculin)
- F2 (coagulation factor II, thrombin)
- IRGM (immunity related GTPase M)
- REN (renin)
- C5 (complement C5)
- LPA (lipoprotein(a))
- APC (APC regulator of Wnt signaling pathway)
- TOP2A (DNA topoisomerase II alpha)
- CFP (complement factor properdin)
- CCR2 (C-C motif chemokine receptor 2)
- STAT3 (signal transducer and activator of transcription 3)
- CXCL10 (C-X-C motif chemokine ligand 10)
- CXCL9 (C-X-C motif chemokine ligand 9)
- NOS2 (nitric oxide synthase 2)
- ARG1 (arginase 1)
- IL12B (interleukin 12B)
- POLE (DNA polymerase epsilon, catalytic subunit)
- VDR (vitamin D receptor)
- TBX21 (T-box transcription factor 21)
- IFNAR1 (interferon alpha and beta receptor subunit 1)
- MAF (MAF bZIP transcription factor)
- HLA-A (major histocompatibility complex, class I, A)
- AGA (aspartylglucosaminidase)
- KIT (KIT proto-oncogene, receptor tyrosine kinase)
- MIP (major intrinsic protein of lens fiber)
- IL4 (interleukin 4)
- CD14 (CD14 molecule)
- CD86 (CD86 molecule)
- MYD88 (MYD88 innate immune signal transduction adaptor)
- C3 (complement C3)
- ISG15 (ISG15 ubiquitin like modifier)
- CCR6 (C-C motif chemokine receptor 6)
